Organism: Candida tropicalis MYA-3404
Source: Gene Ontology annotations
Aspect: molecular function
Evidence codes: IEA electronic annotation

Genes annotated directly (2):
- CTRG_00171 (uncharacterized protein): enables, IEA
- CTRG_01732 (uncharacterized protein): enables, IEA

Further genes annotated to more specific terms (4):
CTRG_04094, CTRG_01779, CDG1, CTRG_00583

GO term: oxidoreductase activity, acting on single donors with incorporation of molecular oxygen, incorporation of two atoms of oxygen
Catalysis of an oxidation-reduction (redox) reaction in which hydrogen or electrons are transferred from one donor, and two oxygen atoms is incorporated into a donor.
Identifier: GO:0016702
Parent terms: is a oxidoreductase activity, acting on single donors with incorporation of molecular oxygen; is a dioxygenase activity
Child terms with annotated genes: 3-hydroxyanthranilate 3,4-dioxygenase activity (1); 4-hydroxyphenylpyruvate dioxygenase activity (1); acireductone dioxygenase [iron(II)-requiring] activity (1); cysteine dioxygenase activity (1); catechol 1,2-dioxygenase activity (2)
